# Endothelial cell, Efferent artery

Organism: Mus musculus
Source: CellMarker 2.0
Tissue: Efferent artery
Condition: normal

Marker genes (1):
- Pecam1 (platelet/endothelial cell adhesion molecule 1): experiment (PMID 34968552)

Cell Ontology: CL:0000115
Papers: Molecular insights into the early stage of glomerular injury in IgA nephropathy using single-cell RNA sequencing. Kidney international 2021 (PMID 34968552)
